Persistent bleeding after trauma
Homo sapiens, Human Phenotype Ontology gene annotations

Identifier: HP:0001934
Synonyms: Excessive bleeding after minor trauma; Frequent bleeding with trauma; Prolonged bleeding after minor trauma
Parent terms: is a Abnormal bleeding

Genes with this phenotype in their diseases (15):
- DTNBP1 (dystrobrevin binding protein 1): Hermansky-Pudlak syndrome 7 (OMIM:614076, 1/1)
- F13A1 (coagulation factor XIII A chain): Congenital factor XIII deficiency (ORPHA:331, occasional); factor XIII, A subunit, deficiency of (OMIM:613225, 1/2)
- F13B (coagulation factor XIII B chain): Congenital factor XIII deficiency (ORPHA:331, occasional)
- F5 (coagulation factor V): Congenital factor V deficiency (ORPHA:326, occasional)
- F8 (coagulation factor VIII): hemophilia A (OMIM:306700, 116/151); Severe hemophilia A (ORPHA:169802, frequent)
- F9 (coagulation factor IX): hemophilia B (OMIM:306900, 27/31)
- FGA (fibrinogen alpha chain): congenital afibrinogenemia (OMIM:202400, 1/10); familial dysfibrinogenemia (OMIM:616004, 2/2)
- FGB (fibrinogen beta chain): congenital afibrinogenemia (OMIM:202400, 1/10); familial dysfibrinogenemia (OMIM:616004, 2/2)
- FGG (fibrinogen gamma chain): congenital afibrinogenemia (OMIM:202400, 1/10); familial dysfibrinogenemia (OMIM:616004, 2/2)
- GATA1 (GATA binding protein 1): thrombocytopenia, X-linked, with or without dyserythropoietic anemia (OMIM:300367)
- MCFD2 (multiple coagulation factor deficiency 2, ER cargo receptor complex subunit): factor 5 and Factor VIII, combined deficiency of, 2 (OMIM:613625)
- P2RY12 (purinergic receptor P2Y12): platelet-type bleeding disorder 8 (OMIM:609821)
- SERPINE1 (serpin family E member 1): Congenital plasminogen activator inhibitor type 1 deficiency (ORPHA:465, very frequent)
- SERPINF2 (serpin family F member 2): Congenital alpha2-antiplasmin deficiency (ORPHA:79, very frequent); alpha-2-plasmin inhibitor deficiency (OMIM:262850)
- VWF (von Willebrand factor): von Willebrand disease 1 (OMIM:193400, 4/12); von Willebrand disease 3 (OMIM:277480)
